microRNA: hsa-miR-448
Species: Homo sapiens
Database: DIANA-TarBase v9

Targets supported by Microarrays (27):
IGFBP3, LSM1, MAP3K7, SPOPL, ENDOD1, ANO5, SKI, ABHD3, POGLUT2, CAP1, WWP1, GEM, SPARCL1, KCTD9, PIERCE1, NGFR, C8orf33, TRAPPC6B, ATP1B4, LHFPL6, ZNF354B, TUBB6, ZCCHC24, SMARCD2, PPIP5K2,
PDGFA, KLF5

Targets supported by PAR-CLIP (69):
ZNRF2 MORC3 CARMIL1 ZNF85 EFCAB8 CGN SLC35A3 PHLPP2 PCNA NDNF OGA ZFTA PLEKHB2 SLAIN2 RAB5B ZNF470 PCYT1B FAT1 ASIC3 CREB5 USP34 SUSD6 CTTN INIP TPT1
PMAIP1 CHRNA10 NOTCH1 RAB12 VLDLR AUTS2 HYCC2 ETV5 POLR2G FMR1 GRIK1 NRAS PTPN14 STC1 CHP1 SOCS5 MT-ND5 MED17 BBX ZNF827 ASXL1 DDB1 HSPH1 PIGN MACF1
DAPK1 TADA1 SPRED1 ARF4 CNOT1 NDUFA12 UBTD2 ATG2B DPP8 KANSL1 SZRD1 DOCK6 NR2C2 IFNAR2 MLH3 KPNB1 WDR36 CCND2 ERICH1
